# NXPE4

Organism: Homo sapiens
Source: Harmonizome dataset Pathway Commons Protein-Protein Interactions
Set type: interacting protein
Association: protein-protein associations from low-throughput or high-throughput protein-protein interaction data
Measurement: association by data aggregation

neurexophilin and PC-esterase domain family, member 4.  (NCBI Entrez Gene Database, 54827)

Genes (25):
AKAP1, AKAP11, AKAP19, AKAP5, AKAP7, AKAP9, CDK5RAP2, DCAF7, DYNLL1, DYRK1A, GPR161, HSP90AA1, HSP90AB1, MAPRE1, PALM2AKAP2, PDE4DIP, PRKACA, PRKACB, PRKACG, PRKAR1A, PRKAR1B, PRKAR2A, PRKAR2B, VAPA, VAPB

Link: http://www.ncbi.nlm.nih.gov/gene/54827
